# PMC5573726-41598 2017 10189 MOESM1 ESM.xlsx-miR-34b Up Reg genes-ILMN Gene

Organism: Homo sapiens
Source: Enrichr library Rummagene signatures
Set type: gene sets mined from supplementary tables of open-access papers
Resource: https://rummagene.com/

Labelled up (248):
ABHD17C, ACOX3, ACSS2, ADAM8, ADGRF1, ADM, ADRB2, AGO2, AHNAK, AHNAK2, AKIRIN1, ALAS1, ALDH1A3, ALDH3B1, ALDOC, ANGPTL4, ANKFY1, ANKRD46, ANKRD9, ANO8, APOL1, APOL2, APOL3, APOL4, ARFGAP2,
ARHGAP17, ARHGAP22, ARHGEF18, ASB13, ATP2B4, AXL, BICD2, BIRC3, BRI3, BRMS1, BTBD2, CAMK1D, CAP2, CAT, CAVIN1, CCDC106, CCDC28B, CDR2L, CERK, CFD, CHRNB1, CIAO2A, CKB, CLCN6, CLIC3,
CMAS, CMBL, CMIP, CMKLR2, CMPK1, CNKSR3, COL5A1, COLGALT2, CTXN1, CUTC, DCBLD2, DCTN5, DDAH1, DENND5B, DLC1, DNAJB14, DST, DUSP6, DYRK2, ECHDC3, EHD1, EIF2S3, EIF2S3B, ENC1, ENTR1,
ETFDH, FAM107B, FAM43A, FBXO33, FILIP1L, FKBP14, FLNC, FNBP1, FSCN1, FST, GADD45A, GALT, GBP1, GBP2, GBP3, GDI1, GFPT2, GPSM1, GRAMD2B, GRK4, GSTM4, GTF2I, GYG1, H2BC5, HABP4,
HELZ2, HES6, HIC2, HIPK2, HMGB2, HMGCS1, HSDL2, HSPB1, IL10RB, IL11RA, INPP5E, IRF9, ITGB4, ITPRIPL2, KAT2B, KISS1, KLC1, KLHDC3, KLHL36, KRT80, LACTB, LAMA5, LATS2, LCOR, LGALS8,
LMTK3, LOXL4, LPAR1, LPP, LYSMD2, MAMDC2, MAN2A1, MAP2K4, MAP4K2, MCOLN1, MED28, MMADHC, MORF4L1, MSLN, MT1X, MT2A, MXD4, MYL9, MYO18A, NAMPT, NAPRT, NECAP2, NEK6, NFAT5, NFATC2IP,
NFIX, NFKB2, NR2F2, NSMF, NTAN1, OCEL1, PAK2, PANX2, PBX3, PCDH7, PDLIM5, PEX11B, PI4KB, PIK3R2, PKIA, PLAT, PLIN3, PLSCR3, PLXNB2, PNKD, PPP3CB, PRKCZ, PTBP3, PTPRF, RAB11FIP1,
RAB22A, RASD1, RBMS1, RBPJ, RDH11, REEP6, RELA, RFNG, RFTN1, RILPL2, RIOK3, RPRD1A, RRAGC, RRBP1, SBNO2, SEC24C, SERBP1, SERTAD2, SERTAD4, SGK1, SGSH, SH2D5, SH3RF1, SIPA1, SLC16A3,
SLC22A4, SLC25A23, SLC25A24, SLC25A42, SLC2A14, SLC2A3, SLC4A1AP, SOWAHC, SP110, SPRYD3, STAP2, STAT3, STC1, STX3, STX4, TAP1, TBC1D23, TCIRG1, TDG, TFB1M, TIMP2, TIPE1, TMEM131, TMEM175, TMEM50B,
TNFRSF1B, TNK2, TNS3, TPM1, TPRG1L, TRIB1, TSC1, TSC22D3, TSPAN5, TUBB2A, TUBB6, TYK2, UAP1, UBR4, VPS37C, VPS41, YOD1, ZBTB4, ZC2HC1A, ZMAT3, ZNF185, ZNF467, ZSCAN18

Study: PMC5573726
